Disease: X-linked intellectual disability, Cantagrel type
Species: Homo sapiens
Database: GenCC gene-disease validity submissions
Identifier: MONDO:0010483

Genes (1):
- NEXMIF (neurite extension and migration factor): strong (x-linked, Labcorp Genetics (formerly Invitae)) PMID:15466006 PMID:23615299; supportive (x-linked, Orphanet) PMID:23615299; strong (x-linked, PanelApp Australia) PMID:27358180; strong (x-linked, G2P) PMID:26576034 PMID:27358180
